Organism: Canis lupus familiaris
Source: Gene Ontology annotations
Aspect: cellular component
Evidence codes: IBA biological aspect of ancestor; IEA electronic annotation

Genes annotated directly (3):
- EPCIP (exosomal polycystin 1 interacting protein): is active in, IBA | located in, IEA
- TOMM20 (translocase of outer mitochondrial membrane 20): located in, IEA
- PKD2 (polycystin 2, transient receptor potential cation channel): located in, IEA

GO term: migrasome
A vesicular organelle that forms on retraction fibers behind migrating cells and mediates the release of cytoplasmic contents during cell migration.
Identifier: GO:0140494
Parent terms: is a intracellular membrane-bounded organelle
